# nephrotic syndrome type 2

Organism: Mus musculus
Source: Alliance of Genome Resources disease annotations
Evidence codes: IEA electronic annotation

A familial nephrotic syndrome characterized by steroid resistance and childhood onset of proteinuria, hypoalbuminemia, hyperlipidemia, and edema that has material basis in homozygous or compound heterozygous mutation in the NPHS2 gene encoding podocin on chromosome 1q25-q31.

Associated genes (6):
- Anxa5 (annexin A5): marker via orthology, IEA based on ANXA5 (Hsa)
- Nphs2 (nephrosis 2, podocin): implicated via orthology, IEA based on NPHS2 (Hsa)
- Nr3c1 (nuclear receptor subfamily 3, group C, member 1): marker via orthology, IEA based on NR3C1 (Hsa)
- Pla2g7 (phospholipase A2, group VII (platelet-activating factor acetylhydrolase, plasma)): implicated via orthology, IEA based on PLA2G7 (Hsa)
- Plce1 (phospholipase C, epsilon 1): implicated via orthology, IEA based on PLCE1 (Hsa)
- Trpc6 (transient receptor potential cation channel, subfamily C, member 6): implicated via orthology, IEA based on TRPC6 (Hsa)

Identifier: DOID:0080379
Synonyms: NPHS2; NPHS2-related condition; SRN1; steroid-resistant nephrotic syndrome; steroid-resistant nephrotic syndrome, autosomal recessive; steroid-resistant nephrotic syndrome, familial idiopathic
Parent terms: is a autosomal recessive disease; is a focal segmental glomerulosclerosis; is a familial nephrotic syndrome
